Organism: Homo sapiens
Source: miRecords validated targets

Validated targets (1):
- CDKN1C (cyclin dependent kinase inhibitor 1C): PMID 19150885

microRNA: rno-miR-222
